# diabetes mellitus; myocardial infarction

Organism: Homo sapiens
Source: Harmonizome dataset GAD Gene-Disease Associations
Set type: disease
Association: gene-disease associations curated from genetic association studies
Measurement: genetic association by data aggregation from genome-wide association and other genetic association studies

disease cluster belonging to disease group unknown (Genetic Association Database)

Genes (8):
- ACTA1 (actin alpha 1, skeletal muscle)
- HMGCR (3-hydroxy-3-methylglutaryl-CoA reductase)
- IFNG (interferon gamma)
- IL10 (interleukin 10)
- IL1B (interleukin 1 beta)
- IL6 (interleukin 6)
- TNF (tumor necrosis factor)
- VEGFA (vascular endothelial growth factor A)
